Biosynthesis of aldosterone and cortisol
Rattus norvegicus, Wikipathways, Enrichment Map gene sets

Identifier: WP508

Genes (4):
- Cyp11b2 (cytochrome P450, family 11, subfamily b, polypeptide 2)
- Hsd3b2 (hydroxy-delta-5-steroid dehydrogenase, 3 beta- and steroid delta-isomerase 2)
- Cyp17a1 (cytochrome P450, family 17, subfamily a, polypeptide 1)
- Cyp21a1 (cytochrome P450, family 21, subfamily a, polypeptide 1)
